Organism: Rattus norvegicus
Source: Gene Ontology annotations
Aspect: biological process
Evidence codes: IBA biological aspect of ancestor; IEA electronic annotation; IMP mutant phenotype; ISO sequence orthology; NAS non-traceable author statement

Genes annotated directly (5):
- Flg (filaggrin): involved in, NAS PMID:12230510; IMP PMID:7688400
- Gli2 (GLI family zinc finger 2): involved in, ISO
- Hdac2 (histone deacetylase 2): involved in, ISO
- Ovol1 (ovo like transcriptional repressor 1): involved in, IBA
- Ovol3 (ovo-like zinc finger 3): involved in, IBA

Genes annotated directly: acts upstream of or within, ISO (5):
Fam3c Gak Kdf1 Klf4 Tp63

Genes annotated directly: involved in, IEA; ISO (4):
Gli1, Hdac1, Ovol2, Spink5

Further genes annotated to more specific terms (168):
AABR07001416.1 AABR07033579.3 Abca12 Acer1 Adam9 Akr1c3 Ankrd24 Anxa1 Asah1 Atoh1 Atp2b2 Bcl11b Bcr Casp14 Casp3 Cdh23 Cdh3 Cdkn1a Cdkn2a Cdsn Cers3 Clic4 Clic5 Clrn1 Clrn2
Csta Cux1 Cyp26b1 Dll1 Dlx3 Dnase1l2 Dsg4 Dsp Elmod3 Epha2 Ercc2 Ercc3 Evpl Exph5 Fa2h Fgfr1 Flnb Fosl2 Foxi3 Foxn1 Gabra5 Gabrb2 Gabrb3 Gata6 Gfi1
Grhl2 Grxcr1 Grxcr2 Hes1 Ift22 Ift27 Ift74 Il17a Il1a Intu Irf6 Ivl Jag1 Jag2 Kcnma1 Kcnq1 Krt1 Krt10 Krt14 Krt16 Krt17 Krt2 Krt4 Krt5 Krt6a
Krt6c Krt7 Krt72 Krt73 Krt75 Krt77 Krt78 Krt80 Krt82 Krt84 Krt90 Krtap6-5 Lamc1 Lats1 Lats2 Lhfpl5 LOC102553726 LOC120093742 Loricrin Madcam1 Mafb Map2k1 Mcoln3 Med1 Minar2
Mir96 Myo3a Myo3b Myo6 Myo7a Nfkbiz Nherf1 Notch1 Opn3 Pafah1b1 Palld Pax6 Pcdh15 Pdzd7 Plec Pls1 Pls3 Pnpla1 Pou2f3 Pou3f1 Pou4f3 Ppp3ca Psap Ptch1 Ptch2
Ptprq Rac1 Rbpj Rest Rhbdf2 Ripor2 Sav1 Scel Scrib Sfn Sharpin Slc39a2 Slc44a4 Slc4a7 Slitrk6 Smarca4 Sod1 Sprr1a Sprr1b Sprr2a2 St14 Stk4 Strc Tecta Tfap2a
Tfap2c Tgm1 Tgm3 Tmc1 Tmem132e Tmem79 Tprn Triobp Tsg101 Txnip Ugcg Ush1c Ush2a Wdpcp Whrn Wnt16 Wnt5a Yap1

GO term: epidermal cell differentiation
The process in which a relatively unspecialized cell acquires specialized features of an epidermal cell, any of the cells making up the epidermis.
Identifier: GO:0009913
Parent terms: is a epithelial cell differentiation; part of epidermis development
Child terms with annotated genes: sebaceous gland cell differentiation (2); epidermal cell fate specification (4); keratinocyte differentiation (105); hair cell differentiation (63)
